# PD084625

Organism: Homo sapiens
Source: Probes & Drugs

Targets (5):
- CSNK1G1 (casein kinase 1 gamma 1): biochemical pActivity 4.75
- MAPK14 (mitogen-activated protein kinase 14): biochemical pActivity 4.54
- MTOR (mechanistic target of rapamycin kinase): cellular pActivity 8.34
- PIK3CA (phosphatidylinositol-4,5-bisphosphate 3-kinase catalytic subunit alpha): biochemical pActivity 6.1
- PIK3CG (phosphatidylinositol-4,5-bisphosphate 3-kinase catalytic subunit gamma): biochemical pActivity 5.21
